ZNF620 (zinc finger protein 620)
Homo sapiens, ChEA3 tissue library, retina

Content: genes co-expressed with the factor in samples of this tissue

Co-expressed genes (300):
ABHD18, NDUFAF6, ZNF891, RP11-111M22.2, ZNF273, RP11-497H16.7, KIN, HDAC1P2, KLRG1, CEP164P1, RP11-484L7.1, FER1L5, CEP162, ZNF619, GPR83, ZPBP2, METTL6, GLP1R, RP11-453N18.1, SLC5A9, ZNF268, RP11-444E17.6, DRC8, AVIL, ZNF595,
AFG1L, ZC3H8, NEK5, PLG, IBA57, UBE3D, PCDHA9, VWA5B1, CLEC3A, AL365202.1, THAP6, ADAT2, MSANTD1, AKR7L, SHPRH, LIN28A, OAZ3, SFXN2, GTF2IP12, CHST5, PRDM14, ESR2, FLVCR1, LRIG2, MDM4,
DMAC2L, RP11-484L7.2, ZBTB8B, NME9, MTCYBP14, GPALPP1, RP5-994D16.11, NCMAP, ANGEL2, CATIP, CC2D2B, AGO3, CEP43, POU5F2, ENPP7P8, YIPF4, KANSL1L, ABCB4, SMIM8, AC010980.2, ACSBG1, GTF2IRD2, POLR1HASP, DUSP19, CCDC180,
ZNF445, ATP6AP1L, TBCK, MTPAP, TRMT10B, IRGM, ZNF37BP, ACBD7, AC008914.1, CFL1P1, AKAP19, CCDC38, PLA2G4F, BIN2P1, MTHFD2L, AC024560.3, TMPRSS12, WDR97, CCDC171, LRP2BP, RP11-680E19.1, PTPN20, C2orf92, AC138517.6, ESYT3,
LCN15, CTD-2206N4.4, ITPRIPL1, RP11-849H4.2, AC010886.2, AC136289.1, STK31, GLYATL1P1, GBP6, TBC1D7, CIMIP5, RSPH10B, RPP14, C12orf56, ZBTB8A, UQCRHL, SLC1A6, FER, IZUMO1, RP11-308D16.2, QTRT2, AC104304.4, ZNF660, OR2H2, TEX35,
ZBTB25, RP11-124D2.7, PDE10A, AC000367.1, USP37, CCDC90B, HINFP, RHD, GLB1L3, TEDDM1, TSEN2, FAM9C, TET2, ART4, PABPC1P11, LRCH3, SLC25A34, GVQW1, RP11-1023L17.1, FNTA, METTL21EP, TIGD1, TCEANC2, GPR132, XKR4,
AC007040.11, AC004076.7, GTF2IP11, BMS1P4, MBD5, ZNF859P, SERPINA10, ZNF713, METTL2B, KHDC1, GABPB2, LDHAL6A, HEMK1, METTL8, HSPBAP1, BNIP3P28, OR2AK2, RP11-820K3.3, AGBL3, ALG9, EFCAB3, SLC22A25, MCM9, RP11-646I6.3, C12orf60,
USP6NL, ZNG1F, SLC60A2, RPS6KA5, KCTD19, RP11-551L14.4, TERF1, USP15, RP5-1198O20.5, YAF2, NUBPL, FAM151B, F2RL3, ANKRD45, ARHGEF38, MRPS31P5, XRCC2, AP000641.1, MAPKAPK5, GSTT4, OR2L6P, AGGF1P8, LYRM7, BCL2L14, AC027612.3,
WDR89, TAMM41, ZNF80, RP11-617J18.1, MMS22L, ZNF37A, R3HDM2P1, SPRYD4, LILRA2, SYT16, STMND1, SEPTIN7P2, PCDHGA8, SPP2, SPINK9, CATSPERB, AMD1P4, DELEC1, LRRD1, NEU3, HMGN1P10, PRAM1, USP33, TIMM23B, ADH6,
LAX1, B4GALNT2, S100PBP, ENTPD1, CHRM5, HTR3B, MTERF1, SAMD3, PAPOLG, SUCLG2P4, HIBCH, C9orf85, ZMYM6, REV3L, ZFP42, ZBP1, MCPH1, RP11-226E21.4, ABHD1, C4orf17, SPDYE11, GPR141, PUS7L, KLLN, SAYSD1,
CTD-2554C21.2, PTPRVP, SLC25A40, NPL, ANKUB1, TMEM213, RP11-124L9.2, AP4S1, RASEF, VENTX, COX18, REDIC1, LHFPL5, MTND2P5, RP11-10O17.1, LINS1, EFCAB10, RP11-203I2.2, INTU, EIF2AP4, ODF2L, CCDC81, CD101, GPR21, PLEKHA5,
TMEM236, ADGRD2, RP11-762H8.2, TSPAN19, TRNT1, GTF2IP20, RP11-568K15.1, SCRG1, AK9, RP1-76C18.1, CFAP74, SALL4, GATAD1, FRA10AC1, HMGB1P39, SH2D6, DBT, FLG2, PPIP5K2, CCDC83, PCBD2, FCRL1, PGBD2, ASPA, FHAD1
